# tRNA (N(6)-L-threonylcarbamoyladenosine(37)-C(2))-methylthiotransferase activity

Organism: Gallus gallus
Source: Gene Ontology annotations
Aspect: molecular function
Evidence codes: IBA biological aspect of ancestor; IEA electronic annotation

Catalysis of the reaction: N(6)-L-threonylcarbamoyladenosine(37) in tRNA + [sulfur carrier]-SH + AH2 + 2 S-adenosyl-L-methionine = 2-methylsulfanyl-N(6)-L-threonylcarbamoyladenosine(37) in tRNA + [sulfur carrier]-H + 5'-deoxyadenosine + L-methionine + A + S-adenosyl-L-homocysteine + 2 H+.

Genes annotated directly (1):
- CDKAL1 (CDK5 regulatory subunit associated protein 1 like 1): enables, IEA; IBA

Identifier: GO:0035598
Synonyms: N6-threonylcarbomyladenosine methylthiotransferase activity; t6A methylthiotransferase activity
Parent terms: is a methylthiotransferase activity; is a catalytic activity, acting on a tRNA
